spermatogenic failure 39
Homo sapiens, GenCC gene-disease validity submissions

Identifier: MONDO:0032845

Genes (1):
- DNAH17 (dynein axonemal heavy chain 17): definitive (autosomal recessive, ClinGen) PMID:25613900 PMID:31178125; strong (autosomal recessive, PanelApp Australia)
